Organism: Homo sapiens
Source: miEAA, GO Annotations indirect mature

microRNAs (144):
hsa-miR-101-3p, hsa-miR-1227-3p, hsa-miR-122b-5p, hsa-miR-124-3p, hsa-miR-1279, hsa-miR-1285-3p, hsa-miR-130b-3p, hsa-miR-144-3p, hsa-miR-149-5p, hsa-miR-153-3p, hsa-miR-15a-5p, hsa-miR-15b-5p, hsa-miR-16-5p, hsa-miR-188-3p, hsa-miR-192-5p, hsa-miR-195-5p, hsa-miR-196a-3p, hsa-miR-198, hsa-miR-19b-3p, hsa-miR-204-5p, hsa-miR-211-5p, hsa-miR-212-5p, hsa-miR-215-5p, hsa-miR-2682-3p, hsa-miR-3064-5p,
hsa-miR-30a-5p, hsa-miR-30b-5p, hsa-miR-30c-5p, hsa-miR-30d-5p, hsa-miR-30e-5p, hsa-miR-3124-3p, hsa-miR-3129-3p, hsa-miR-3151-3p, hsa-miR-3152-5p, hsa-miR-3187-5p, hsa-miR-3189-3p, hsa-miR-320a-3p, hsa-miR-365a-3p, hsa-miR-365b-3p, hsa-miR-3681-5p, hsa-miR-383-3p, hsa-miR-3912-5p, hsa-miR-3942-3p, hsa-miR-410-3p, hsa-miR-424-5p, hsa-miR-4252, hsa-miR-432-3p, hsa-miR-4423-5p, hsa-miR-4460, hsa-miR-4641,
hsa-miR-4645-5p, hsa-miR-4653-3p, hsa-miR-4668-3p, hsa-miR-4670-3p, hsa-miR-4673, hsa-miR-4724-5p, hsa-miR-4727-3p, hsa-miR-4755-5p, hsa-miR-4793-3p, hsa-miR-4794, hsa-miR-496, hsa-miR-497-5p, hsa-miR-5006-3p, hsa-miR-502-5p, hsa-miR-508-5p, hsa-miR-5189-5p, hsa-miR-521, hsa-miR-548a-5p, hsa-miR-548aa, hsa-miR-548ab, hsa-miR-548ac, hsa-miR-548ad-5p, hsa-miR-548ae-3p, hsa-miR-548ae-5p, hsa-miR-548ah-3p,
hsa-miR-548aj-3p, hsa-miR-548ak, hsa-miR-548am-3p, hsa-miR-548am-5p, hsa-miR-548ap-3p, hsa-miR-548ap-5p, hsa-miR-548aq-3p, hsa-miR-548aq-5p, hsa-miR-548ar-5p, hsa-miR-548as-5p, hsa-miR-548au-5p, hsa-miR-548ay-5p, hsa-miR-548az-5p, hsa-miR-548b-5p, hsa-miR-548bb-3p, hsa-miR-548bb-5p, hsa-miR-548c-3p, hsa-miR-548c-5p, hsa-miR-548d-3p, hsa-miR-548d-5p, hsa-miR-548h-3p, hsa-miR-548h-5p, hsa-miR-548i, hsa-miR-548j-3p, hsa-miR-548j-5p,
hsa-miR-548n, hsa-miR-548o-5p, hsa-miR-548t-3p, hsa-miR-548t-5p, hsa-miR-548w, hsa-miR-548x-3p, hsa-miR-548y, hsa-miR-548z, hsa-miR-5583-5p, hsa-miR-5586-3p, hsa-miR-559, hsa-miR-582-5p, hsa-miR-605-5p, hsa-miR-612, hsa-miR-623, hsa-miR-647, hsa-miR-6504-3p, hsa-miR-6504-5p, hsa-miR-6512-3p, hsa-miR-6514-5p, hsa-miR-656-5p, hsa-miR-661, hsa-miR-664a-5p, hsa-miR-6720-5p, hsa-miR-6771-3p,
hsa-miR-6781-3p, hsa-miR-6787-3p, hsa-miR-6792-5p, hsa-miR-6817-3p, hsa-miR-6832-3p, hsa-miR-6836-3p, hsa-miR-6838-5p, hsa-miR-6842-3p, hsa-miR-6849-3p, hsa-miR-6849-5p, hsa-miR-6860, hsa-miR-6869-5p, hsa-miR-6873-3p, hsa-miR-7110-3p, hsa-miR-766-3p, hsa-miR-7703, hsa-miR-7849-3p, hsa-miR-885-5p, hsa-miR-939-3p

microRNA set: skeletal muscle fiber differentiation (GO:0098528)
